positive regulation of lymphocyte differentiation
Homo sapiens, miEAA, miRPathDB GO Biological process mature

microRNAs (7):
hsa-miR-130a-3p, hsa-miR-503-3p, hsa-miR-200c-3p, hsa-miR-21-5p, hsa-miR-133b, hsa-miR-146a-5p, hsa-miR-34b-5p
